# ADRBK2

Organism: Homo sapiens
Source: Harmonizome dataset Pathway Commons Protein-Protein Interactions
Set type: interacting protein
Association: protein-protein associations from low-throughput or high-throughput protein-protein interaction data
Measurement: association by data aggregation

adrenergic, beta, receptor kinase 2. The beta-adrenergic receptor kinase specifically phosphorylates the agonist-occupied form of the beta-adrenergic and related G protein-coupled receptors. Overall, the beta adrenergic receptor kinase 2 has 85% amino acid similarity with beta adrenergic receptor kinase 1, with the protein kinase catalytic domain having 95% similarity. These data suggest the existence of a family of receptor kinases which may serve broadly to regulate receptor function. [provided by RefSeq, Jul 2008] (NCBI Entrez Gene Database, 157)

Genes (432):
CDC37, PRMT1, ATG7, DOCK8, CYRIA, AFG3L2, ATP2B1, HADHA, HSP90B1, ATP6V1B2, CARS1, DARS1, ATP2B4, CCT3, GRM2, XRCC6, IPO9, PRMT5, DRD4, CAP1, PSMD7, ACTN3, CNOT11, PLAA, DDB1,
EIF4G3, GRM6, UBE3C, ACTG2, USP15, EXOC5, CSTF3, FASN, GNAI1, PRKAG1, HSPD1, PSMC5, CCT8, RNH1, MCM2, RPLP0, FKBP8, RPS6KA2, EFTUD2, PDIA6, RPS6KA3, ZMPSTE24, STXBP2, PLOD1, SERPINH1,
SART3, HSP90AB1, APEH, EEF1G, PABPC1, ARHGAP4, XRCC5, PSMD1, ATP1A3, ATP6V1H, DNM1, ACOT8, CORO7, GNG10, GNA12, PDHA1, NCAPG, NEK9, OPRK1, ATP6V1A, ADRB1, CARD9, SFXN3, GNGT2, IDH1,
SRPRA, COPA, MCM4, SSTR1, COPG2, GNB5, VPS35, LRPPRC, RBBP4, ADRA2B, XRCC4, MOGS, ATP1A2, HTR7, PABPC4, ACLY, KIF5B, PCBP2, NRDC, GNG3, UQCRC2, EIF4A1, BDKRB2, SH3BP1, PDHB,
NUCLEOLIN, GMPS, GNA13, EIF4G1, PDCD6IP, ALAD, CHRM5, GFPT1, GNG2, IPO8, OPRD1, CPSF6, CAT, CCT7, SCAMP3, CXCR4, OLA1, KPNB1, GALK1, LCP1, QARS, NOMO1, PPT1, XPO7, CYFIP1,
CPT1A, PRKCD, VDAC2, OPRM1, SDHA, LRRC8C, WDR77, TRIP13, FAF2, UBA1, SLC7A5, ATP1A4, VARS1, PSMD12, LARS1, GNRHR, BUB3, COPG1, TUBB4A, SYNCRIP, DDOST, TBXA2R, GNB3, OGDH, ARHGEF2,
ADRA2C, MYO1E, GIT1, AHCY, IDH2, EIF3D, UBC, CCT2, NCSTN, PFKP, F2R, ADRB3, OGDHL, ADORA1, HTR1F, IPO5, GNG7, PSMD11, GNAS, GNAT3, POLD1, HTR5A, DPYSL2, NSF, GNG4,
DRD2, RPS6KA1, HTR4, NCKAP1L, ATAD3C, CKAP4, SUN2, TNPO1, PSMC6, KIF5C, CHRM1, DNAJA1, GNAL, PSMD6, PPP2R2A, COPB2, VCP, DHCR24, SCYL1, HARS1, PSMC4, CYRIB, CHI3L1, HNRNPR, ACTG1,
GRM5, HSPA9, LPCAT1, PCBP1, NDUFS1, HNRNPM, BDKRB1, LANCL1, NONO, ATP1A1, ATP4A, CAMK2D, TUBB3, PTK2B, TARS1, PSMD14, TECR, GNG5, ATAD1, ALDH18A1, EIF4A2, CCR5, KTN1, PABPC3, CHRM2,
SURF4, DNM1L, GNG12, DNM3, PSMC3, SEC63, ELMO2, DLST, SSTR3, PRKACB, PFKL, HSP90AA4P, PLS1, CNOT10, GNA15, LPCAT2, CCT5, HTR6, SSTR2, CSE1L, SCFD2, ATXN10, CCT6A, CTPS1, LMAN2,
GRM7, PRKACA, EIF3F, GARS1, DHX9, BABAM2, PPP1CA, SLC25A13, AGT, UBA7, CUL4B, HTR1A, AGPAT5, ADORA3, GNAQ, IKBKG, IKBIP, DYNC1LI2, XPOT, ADK, AP3B1, HRH2, GNG8, TUBAL3, CCR4,
HSP90AB4P, SMO, SLC1A5, PSMD13, MYO1F, PSMD3, SEC23B, HTR1B, CXCL12, COLGALT1, GNAI2, CYFIP2, PRR4, DHCR7, GNAO1, ATP2A1, ITGB2, GRM3, CAPZA1, GFPT2, TRIM28, STAT3, GNA14, EEF1D, CHRM3,
AP2B1, CAND1, DNM2, PPP1CB, KHSRP, GNG11, ACTN2, ALDH2, ACTN4, KARS1, TNPO2, ACACA, EEF2, HNRNPH1, AP1B1, GNA11, DNAJC9, PLIN3, MARS1, ERLIN1, IPO7, BAG6, ACTN1, GNB2, AARS1,
ATP2B3, SLC25A12, ATL3, CANX, HSP90AA1, PPP1CC, ERGIC3, TUBB1, ILKAP, IARS1, HEATR3, GRK2, GNGT1, CAPN2, WASHC5, HAT1, GRM4, HSP90AA2P, TMPO, BZW2, TUFM, SERPINB8, MCM6, ERLIN2, CLTC,
COPE, AGTR1, OPLAH, FAR1, GRM1, ABCD1, SCCPDH, DCTN2, PPP2CB, DHX15, CUL4A, KIF5A, ATP2B2, KCTD12, MAPK1, MYH9, ATP5F1B, MTA2, PSMD2, AIMP1, HNRNPD, SSTR4, SLC25A24, SF3A1, COPB1,
ATP2A3, IMMT, SQOR, GNAI3, CTPS2, HTR1E, DYNC1I2, IMPDH2, ARHGEF7, HADHB, ZWILCH, CNOT3, PHGDH, SMARCB1, ALDH1L2, EIF3B, CLGN, XPO1, HSP90AB2P, HTR1D, NIBAN1, KLC1, ATP2A2, ESYT1, TRAP1,
IKBKB, XPO4, OTULINL, SLC3A2, TIMM50, PPA2, GNB1, RNPEP, GART, PRKDC, CHRM4, SSTR5, MSH2, FDFT1, RARS1, CSDE1, GRM8, DNAJA2, TUBB8, ADRB2, PLS3, GNG13, OPRL1, RRM1, M6PR,
ATAD3A, SNCA, TPP1, GNB4, PAICS, ESYT2, EIF3H

Link: http://www.ncbi.nlm.nih.gov/gene/157
